Gene list: idiopathic interstitial pneumonia
Species: Homo sapiens
Database: Harmonizome dataset DISEASES Text-mining Gene-Disease Association Evidence Scores
Description: A pneumonia located_in the lung parenchyma of unknown cause. (Human Disease Ontology, DOID_2797)
Set type: disease
Association: gene-disease associations from automated text-mining of biomedical literature
Measurement: association by text-mining

Genes (389):
MUC1, SFTPC, TGFB1, SFTPD, FN1, SMAD3, CCN2, MMP7, SFTPA2, CD4, TERT, SMAD2, MUC5B, ELMOD2, IL1B, PROS2P, CCL17, NOP10, DKC1, CCL13, CXCL8, CCL2, NHP2, CCL18, CXCL10,
TNF, NOX4, TIMP1, SERPINH1, SCGB1A1, CCL22, LTBP1, SFTPA1, MMP9, CXCL5, MPO, MMP1, TNC, CCL3, PPL, CDIP1, PDGFB, MMP2, CDH1, TINF2, FGF2, ELANE, EDN1, TOMM5, CXCR3,
FASLG, AGER, CCN4, CXCL11, SERPINE1, CXCL12, DDR1, ALB, SMAD7, AEBP1, ZNF467, LIPF, CD68, CD79A, COL3A1, S100A9, HPS1, LCLAT1, ART5, IGF1, AKT1, LPAR1, CRP, STN1, SFTPB,
CXCL17, PGF, TARS2, SPPL2C, HSPG2, MMP8, F2RL1, ICAM1, AQP5, IL13, ACTA2, CD34, COL1A2, ANKRD42, WNT3A, VEGFD, COL1A1, XBP1, CAV1, HADHB, SOD3, CCL21, SLC7A2, CXCL9, CCR7,
ENPP2, B3GAT3, TNFRSF1B, MDGA2, IGFBP5, SRXN1, IL1RN, TOLLIP, IL6, ACE, TP53, CXCR2, PACSIN1, GSX1, CCR5, F2RL3, WNT7B, ARID3A, SHH, ROMO1, LPAR4, PTGS2, IL1A, BPIFA1, S100A4,
NOX1, S100A8, CCR2, PPT1, PTK2, HS6ST2, MPHOSPH9, NCF4, DECR1, SOD2, FGF1, CR1, VEGFA, LPAR2, SLC7A1, TIMP4, F3, SOCS1, CRIP1, CDH2, RETNLB, AARS1, CMA1, PIK3C2A, SLC7A6,
EDNRA, HAVCR2, JUN, TMOD3, MRTFA, FHOD1, THY1, CCL16, CSF2, GRHL2, DCLRE1C, IL10, HPS6, THBD, KREMEN1, MAPK8, CASP3, IL4R, WAPL, MKNK2, IL22RA2, TLR9, FGF7, DNTT, IL2RA,
LCP1, LILRA6, IL4, STK17B, KRT8, DDAH1, TJP1, CDKN2D, POSTN, NEIL3, HS6ST1, CCL19, PSMB1, PTEN, AGT, SPP1, CARD10, PPP6R2, SAMD7, KRT19, KLK8, PDE6G, ERAS, LOX, HARS1,
SERPINB4, SNAI1, TADA3, COL6A3, KRT18, TIMP2, CAPG, MMP12, TNFRSF1A, JCHAIN, FHIT, HMGB1, FOSL2, MAP2K5, ADGRE1, CD83, SLC7A7, DEFA3, KEAP1, HLA-C, TARS1, FOXA3, DEFB1, SLCO2A1, GCSH,
VCAN, PLG, DEFB104B, FOXP3, OPTN, DEFA1, DEFA1B, CD151, EGFR, DMBT1, HBA2, HMOX1, LTB4R, PTGER2, TFRC, CDKN1A, H3-7, MIR21, AKAP9, H3-3A, H3-3B, IFI44, IGFBP3, TGFB3, FGF10,
ART1, TGFB2, PDE6D, ADAM19, MYBL1, IL17RB, TGFBR1, TLR3, HIPK2, SMO, LRRC38, STAT3, USB1, SEMA7A, IL23A, PIDD1, ECE1, IL18, YY1, MIR210, TAGLN2, PSMB5, C5AR1, CCL7, ART3,
MIR185, S100A6, HDAC4, DKK4, SMUG1, IL1R1, MIRLET7D, CCL4, NMNAT1, RTEL1, TIGAR, F2R, TMEM67, MMP25, ING4, ITGAM, PLAAT4, CALCR, MAP2K1, GRP, CRPPA, CD53, CHI3L1, ATP12A, GPX1,
ATP4A, CNTFR, AGO1, CEACAM6, RAPGEF3, ICAM3, SPR, SMURF1, PLAU, DCTD, DNM2, CAT, FBN2, CTSK, TPPP, TXN, ABCA3, NDN, ZNF77, UBA52, CTSH, TOMM40, FLCN, PRDX5, LIG3,
FOXF1, CLDN3, TRIM21, SH2D1A, OAS1, TMEM51, GNPDA1, CLDN4, NTS, MECP2, CCL11, CLDN5, TP63, PTGER4, THBS1, EEA1, MNX1, CYCS, PSMA7, LGALS9, SELL, KLK15, CLDN1, LEMD3, CLDN7,
HBZ, KRT5, BCL6, NT5C, ERBB3, ASCL1, PGM1, BDNF, CTSS, NGF, IARS1, NCAM1, CSN1S1, STX2, ACTB, ARG1, HDAC9, SMURF2, HLTF, TMBIM6, SERPINB1, KRT7, BMP4, FZD2, ADO,
WNT1, DNMT3B, DDIT3, CD5, SULF2, OLFM4, TNFSF10, ACTG1, CD207, CTSB, RNASE3, LYZ, MBTPS1, ADAMTS9
